Organism: Homo sapiens
Source: MSigDB C2, Enrichment Map gene sets

Genes (3):
- ADRA1B (adrenoceptor alpha 1B)
- PRKCA (protein kinase C alpha)
- PRKCB (protein kinase C beta)

Pathway: BIOCARTA_PLCD_PATHWAY
